GO0007342 fusion of sperm to egg plasma membrane
Homo sapiens, miEAA, miRWalk GO mature

microRNAs (3):
hsa-miR-326, hsa-miR-148b-3p, hsa-miR-335-5p
